nuclear lumen
Mus musculus, Gene Ontology annotations

The volume enclosed by the nuclear inner membrane.

Identifier: GO:0031981
Parent terms: is a intracellular organelle lumen; part of nucleus
Child terms with annotated genes: nuclear exosome (RNase complex) (15); nuclear chromosome (275); nucleoplasm (4188); nucleolus (2346); nuclear matrix (135); nuclear proteasome complex (2); nuclear periphery (35); perinucleolar compartment (5)
Aspect: cellular component
Further genes annotated only to more specific terms: 5866
Evidence codes: IDA direct assay; IEA electronic annotation; ISO sequence orthology

Genes annotated directly (4):
- Syne2 (spectrin repeat containing, nuclear envelope 2): located in, ISO
- Insr (insulin receptor): colocalizes with, IEA; ISO
- Narf (nuclear prelamin A recognition factor): located in, IEA; ISO
- Mlip (muscular LMNA-interacting protein): located in, IDA PMID:21498514

Genes annotated directly: located in, IEA (24):
Tnpo1, Pus1, Trim24, Lmnb2, Cxxc1, Bnc1, Cul2, Satb1, Nek2, Acin1, Sf3b1, Zfp410, Kat8, Prpf40b, Wapl, Lig3, Satb2, Adar, Rev3l, Polr3b, Zfp146, Ncapd3, Zfp184, Ncapg2
